RH41
Homo sapiens, Harmonizome dataset CCLE Cell Line Gene Expression Profiles

cell line derived from soft_tissue (Cancer Cell Line Encyclopedia)

Set type: cell line
Association: gene-cell line associations by differential expression of gene across cell lines
Measurement: gene expression by microarray

High expression (605):
MYT1L, SOX8, MYOG, OLFML2B, WSCD1, ATP2A1, ANKS6, TMCO4, FNDC5, HEYL, C1QTNF2, KLHL40, MGC15885, POPDC1-AS1, CPA5, C10orf71, C1orf105, SMTNL1, SIGLEC11, LOC400548, SORCS1, STATH, ERVW-1, XRN1, MYL6B,
SEMA6B, CACNB1, NOS1, CADM2, HYKK, TTC23, DZIP3, SGCA, CSRNP2, TRIM45, LOC100128176, PTPRD, CLCN5, TNNT1, SLF2, FGGY, HDAC5, BRD3, CAV3, MAMSTR, RAF1, RBMXL1, ALPK3, FAM110B, RAPSN,
TTN, MAGEL2, FUT2BP, IL1RAPL2, LINC01587, SPSB4, KLHL41, MEGF10, CHRNA1, DMRT2, NKAIN4, XPO1, LUZP2, CCDC40, ENO3, CCDC137, NCOA1, SKP2, ANKRD29, ZNF512B, CGGBP1, IGF2-AS, MAP3K7, RGMA, PHF13,
UBE2C, LOC90784, ABAT, BDH2, DBN1, NCKAP5L, NEB, RYR3, CSTF2T, DOCK1, TNNI1, FGF8, CSN2, PITX3, MYOD1, CASQ2, CHRND, NGFR, FITM1, TACR3, MYL1, CDH15, MYL11, SYNPO2L, HSPB2,
MROH8, CHRNB1, PITPNM3, PNMA8A, NTN5, FGFR4, TNNT2, SS18L1, TCF7L1, TBX15, MRFAP1L1, DMRTA2, SETD5, PXDN, C8orf34, SPATS2L, ZNF106, ACOX3, C1QTNF3, LZTS2, FBXL7, SLC26A10P, UBTD2, GINS1, TSHZ3,
RNF150, MRPS9, STAC3, VGLL2, MYOZ2, DES, SCN4A, DUSP13B, RTN2, HRC, MN1, OLFML2A, SMARCD3, ADAMTS14, PIPOX, C3orf38, PDZRN3, BCHE, HYMAI, VASH2, DPY19L3, HJV, DARS1, CREBBP, PGM5,
RBM24, CCDC184, POPDC1, GBF1, C4orf54, LINC00545, MYH8, MSTN, ACTC1, ANK2, ATOH8, FBXO10, TSPAN3, TSPAN33, NKAIN1, SEMA6A, RABGAP1, TNNC2, CHSY1, GBX2, VGLL3, CAMSAP1, DDX27, DRAXIN, N4BP3,
LRRC10B, SCARA5, EDN3, SRPK3, PLA2G5, SLC25A34, ARMC8, DYRK2, RAPGEF1, EVC2, PRRC2B, MYH3, KCTD2, DMPK, PLCG1, JAM3, CDH4, LINC00312, MGC16142, ZNF202, RPRD1B, STAU1, SRSF6, MCHR1, SLC35A5,
EPHA7, CAND1, IGDCC4, TSC22D2, KANK4, MTCL2, ELMOD1, MUSK, MYH13, MYO18B, PKNOX2, PITX2, RASL10A, TMEM201, SPART, PARM1, NCOA5, FAM81A, DIDO1, TEAD2, NKIRAS2, TSPAN12, MAN1C1, EXOSC2, LMOD3,
USP14, MGC12916, TMTC1, KIAA1614, CENPE, IMPG2, ZNF286A, POU4F1, YES1, FXYD6, POLR3A, VAX2, MRFAP1, CCDC3, SLC38A6, VASH1, RNF111, JAKMIP2, CROCCP3, RYR1, STRIP1, WASF2, ATP1A2, ACVR2A, RNPS1,
PDLIM3, CUL3, CPA1, CRMP1, SRRT, PSRC1, MINDY2, GRIK1-AS2, OCIAD1, TRIM32, EXTL2, TSPYL6, GNAS, LOC100507616, SIX1, TREM2, LOC100506974, CCDC140, WBP1L, RAB11FIP3, SERPINI1, TLN2, CCNE1, GATM, ARRB1,
ZYG11B, REPS1, ADRA2C, PRKAR1A, CASP7, PCGF3, TBC1D2B, FOXF1, NAT14, MYO1E, METTL6, ATP8B4, AAR2, PPFIA4, NES, CARHSP1, PCDH7, SHISA6, GDF10, HMCN2, ADNP, NUP107, PIP4K2B, QKI, PEG3,
LMCD1, CCDC8, LOC100506606, MRAS, CDON, CASD1, GTF3C1, UBXN4, TSC1, DHX35, GAS1, TTLL6, CSRP3, GPR153, H1-9P, TRIM62, SIRT2, MVB12B, SPOCK3, NCK1, CNOT2, APOBEC2, NEMP1, NXPE3, HSPG2,
GID8, FAM168B, TLNRD1, ELAPOR2, PCGF2, NMRK1, BMERB1, TMX3, MARCHF3, MAP6D1, SRL, CASS4, INKA2, ZMYM4, ARID1A, PKN3, TBC1D13, ZBED11, RARA, ARHGAP6, DLG5, TMEM198B, PROX1-AS1, POLR2D, DOCK6,
EXTL3, LRPAP1, TTYH2, BMP5, ZNF704, MGME1, SNAI1, GSG1, DCTN1, OTUD3, IP6K3, NSMCE1, NCAM1, XRCC1, KCNN3, PSEN2, KANSL1, PABPC5, SETMAR, LOC727924, CIRBP-AS1, ADAMTS5, PTPN21, RASSF4, IREB2,
AHDC1, CHRNG, HNRNPK, NGDN, DISP1, SYNDIG1, TGIF1, MEOX1, PIDD1, FAAP24, HECTD2, CSDE1, RGR, SHD, MYL4, DAPK1-IT1, ADGRA1, PYGM, ZIC1, TTI1, POMT2, TBCD, PIEZO2, ASB5, LOC284648,
CAPN6, GPR107, ABL1, CERS5, PARP1, TCF12, SALL3, HIF1AN, DSN1, FOXO1, CDK2AP1, DNMT3A, EPC2, MED22, TTYH3, ENTREP2, NFASC, SENP8, RSL1D1, IL17RD, ITGA7, PREX1, PRPH2, DICER1, ZCCHC3,
TRMT5, NANOS1, PARK7, ZNF644, TYMS, C7, PTPRT, RPAP1, COX10, SUPT20H, CYB5R1, LEMD3, SCRIB, ALDH1B1, BIRC5, ARHGEF40, FSCN1, EFNA5, ARL3, NUP85, CCND2, ZSCAN5A, SNTG1, PEG3-AS1, PKNOX1,
SEPTIN2, PAX7, ALK, CSE1L, CSNK1E, SSU72, FGD5-AS1, DMAC2, STRN4, ANK1, ADAM10, RTF1, FAM193A, SGO1, CEP131, EYA1, ZNF507, VCF1, PLN, PLPPR1, SAP130, GAA, FOXL2, GRM6, SIX2,
ACIN1, WDPCP, ZBTB5, DTX3, ZBTB6, AGPAT5, ODF2, SPRED1, RAB5B, MORC2, RBFOX1, FRMPD1, PRSS53, DNAJC14, ST6GAL2, NUDT14, PGF, TAFA2, ZNF536, SLC24A4, HTT, FAABTP, ASS1, MORF4L1, FLJ16779,
LOC642852, GADD45G, IL4R, LRFN5, MEST, TFCP2, PPP3CB, FLCN, ZBTB21, SPATA6, DVL3, NASP, KLHL29, DNAJC5, RXRG, TMEM88, SET, HDAC2, GALNT17, RD3, STYXL2, MEX3B, TRO, CYB561D1, CDC42,
PRKG1, PCDHGB7, PPP1R8, NMT1, ZNF362, SIN3A, TBP, ZKSCAN2, RBM12, CHD7, CDK4, NFATC4, TULP4, TADA3, C9orf43, PCDHB5, CNP, JAGN1, MESD, SMAD1, LOC100507461, LSM14B, C19orf47, ZNF618, USP46,
MAPRE1, CENPO, C3orf70, HDAC11, MPP2, FLT1, MTMR7, R3HDM1, ATXN7L2, VMO1, PALM2AKAP2, FOXJ3, USP37, TMEM97, ZNF2, ENOX1, TBC1D24, YTHDF1, AQP1, LOC100507462, SNRNP40, TP53I3, CNTN4, SIRT4, VHL,
ERFE, MCM6, PHF12, TNNI2, LLPH, GAREM1, NANOS2, UGT3A1, NHLH1, POLR3D, THOC1, NELL1, MIDEAS, ZBTB18, MYBPH, ASTN2, ADD1, BLCAP, ZNF668, TGFBR1, TUT4, CPA2, RAE1, TEX14, ADRA2A,
SIRT3, PRELID3A, PURB, ZRANB1, SYCE1

Low expression (278):
SAMD12, FNDC11, COMTD1, SLC37A4, THEM6, C9, DCAF4, ATP6V1H, ABCA13, STAG2, METTL5, YOD1, GLRX, ACBD4, ATOSA, SNTG2, SVOPL, G2E3, CFLAR, RASGEF1C, SLC17A5, DNAJC4, TMEM272, LOC100505782, HOXA11-AS,
LYSMD4, CLTB, SMIM20, CP, STK17A, BLTP3A, ENKD1, C6orf89, SFTA3, VWA3B, H2BC12, TRIM14, EPRS1, TMEM217, COMMD7, RAD23A, MEAK7, UBD, MAB21L3, MIR497HG, VAMP7, CRADD, LOC100499489, SLC22A5, MCTS1,
GCLC, PICK1, GLMP, IDS, LOC541472, MLKL, TCTA, EEA1, SPMAP2, LONP2, LCN1, MIF4GD, TRAPPC5, PNPO, FAM162A, RS1, CCPG1, UPRT, TM4SF5, CDIPT, AIFM2, BOLA1, JUNB, SEC11C, CHCHD7,
JADE2, RBM41, CEBPE, UBA5, HLA-C, TKT, TRIM68, TPSD1, NUP210P1, ATP6V1A, ACBD3, CYP51A1, ZFPL1, GPR55, SRMS, FAM217A, TAS2R40, COA6, PPFIA1, IQSEC3, AP5B1, PARP12, NIPAL3, IFI30, PSMG4,
MRPS10, TRAV30, OR1F1, NKAPP1, SMIM29, TKTL2, ZNF438, MAPK11, RNF212, TAOK3, CAMTA2, MAFK, ZDHHC24, NCOA7, WDR44, CTTNBP2, SLC25A21, TM7SF3, PAK3, RSU1, TMEM59L, KHDRBS2, LCN8, RAB27A, MALAT1,
B3GAT1-DT, USF3, SLC35B2, LYST, LOC100130458, CCL25, PSMB8, ARPC5, LOC100505549, DENND1C, FADD, RDH10, XIRP2, KRTCAP2, ACD, TRIM13, MROH2A, PIR, TAGLN2, SRARP, PIK3CB, NDUFS8, PRR14, COX14, PHF11,
MCRIP2, IL16, NFE2, CC2D1A, EDA2R, CDK2AP2, SULT4A1, IFIH1, PUS7L, GOLGB1, SLC7A11, FPR1, LOC284379, SP100, KRT34, FAM47B, PXK, GHITM, SLC22A24, INGX, NEK7, PGLS, ANG, BAD, TRIM51,
FHOD1, ANKRD39, C1GALT1C1, DDRGK1, FBXL15, MPP1, HLA-B, IFI35, CTSC, APLNR, AP3B2, FUCA1, GUK1, PRSS22, KIF21A, LOC100506731, SAMD10, H2BC6, ZBTB25, TCP11L2, RWDD1, TSLIG3C, RHBDD1, BAIAP2L2, SERPIND1,
CACNA1A, TEKT5, IFT27, SNX31, DNAAF11, KIF16B, CLSTN3, ERO1A, TRIM25, ATL3, FCSK, SIGIRR, APOBEC3D, ACCS, ENTHD1, KIF9, REM1, ARMC2, SLC67A1, TMEM62, NUDT22, HCRTR1, CTBS, TMEM69, PSMB9,
STAT6, NDUFB4, CST13P, ZC3H12B, UBE2A, IL10RB, SAT1, KRT78, MCMDC2, CCDC22, PRELID2, SSR4, MON1B, SIGMAR1, PAK5, IL6, CRYBG1, ATP6V0D1, FAM199X, S100A14, C10orf62, SLC33A2, CYB561A3, KXD1, PITPNM2,
ABCA6, NOD2, DCDC1, FAIM, ZNRD2, MAPRE3, RFPL3, SYT13, BTN2A2, PXT1, RDM1, UBAP2, FMOD, MOSPD2, NFKBIL1, DNASE2, KCND1, VWA5B2, ITPR3, KDM7A, CUL4B, MYCT1, ERVV-1, CACNG5, RBPJL,
SBSPON, HDHD3, GAPDH
